GO term: central tolerance induction
Species: Sus scrofa
Database: Gene Ontology annotations
Description: Tolerance induction in the central lymphoid organs: the thymus and bone marrow.
Identifier: GO:0002508
Parent terms: is a tolerance induction
Child terms with annotated genes: central tolerance induction to self antigen (1)
Aspect: biological process
Evidence codes: IEA electronic annotation

Genes annotated directly (1):
- FOXJ1 (forkhead box J1): involved in, IEA

Further genes annotated to more specific terms (1):
- AIRE (autoimmune regulator)
